GO term: genitalia development
Species: Macaca mulatta
Database: Gene Ontology annotations
Description: The process whose specific outcome is the progression of the genitalia over time, from its formation to the mature structure.
Identifier: GO:0048806
Synonyms: genital development
Parent terms: is a animal organ development; is a reproductive structure development; part of sex differentiation
Child terms with annotated genes: male genitalia development (1); female genitalia development (6); genitalia morphogenesis (5)
Aspect: biological process
Evidence codes: IEA electronic annotation

Genes annotated directly: involved in, IEA (7):
CHD7, FOXF2, WNT5A, NEUROG1, TIFAB, PKD1, PTPN11

Further genes annotated to more specific terms (7):
LHX1, LRP2, NIPBL, NPR2, RBP4, STRA6, TBX3
